Organism: Homo sapiens
Source: miEAA, GO Annotations indirect mature

microRNAs (3):
hsa-miR-132-3p, hsa-miR-335-5p, hsa-miR-9-5p

microRNA set: hair cycle process (GO:0022405)
